positive regulation of cell development (GO:0010720)
Caenorhabditis elegans, WormEnrichr library GO Biological Process GeneRIF Predicted zscore

Set type: genes predicted for the term from their co-expression with genes already linked to it

Genes (200):
F26F12.3, syd-1, jmjd-3.1, hmr-1, snx-27, unc-16, Y54G2A.26, unc-80, cls-3, F33G12.6, ctbp-1, ncam-1, rpm-1, ZK287.1, grk-1, lin-59, dsh-1, DH11.5, spc-1, cla-1, H10E21.5, cnt-2, ttx-1, syd-2, aex-3,
bug-1, C14A11.2, nsy-1, W06H8.6, jac-1, set-16, K10C3.4, kal-1, chd-7, dpy-21, shn-1, twk-2, nlr-1, pitp-1, trk-1, gbb-1, C05E11.3, daf-1, anoh-2, jip-1, tba-5, toe-4, W03G11.4, afd-1, mig-38,
daf-19, syg-1, set-19, vps-50, mig-39, unc-73, olrn-1, nca-2, grdn-1, M03C11.1, unc-53, rig-1, dys-1, wdfy-3, zfh-2, K09F5.6, frm-3, qui-1, Y64G10A.7, sipa-1, Y73F8A.5, C02B10.3, jph-1, rpi-2, scd-1,
sax-3, cdh-1, lin-14, F54C8.6, egl-27, ptp-1, toca-1, elks-1, unc-70, ccb-1, mig-10, plx-1, magi-1, cbp-1, unc-44, B0198.3, vab-3, din-1, F07C6.4, gogo-1, hda-4, Y43F8C.3, vab-1, unc-26, F32B5.7,
R04E5.8, ddr-1, Y67D8C.9, grk-2, efn-4, dyn-1, tol-1, baz-2, egl-2, daf-3, zag-1, sma-9, ceh-6, ptp-3, F10E7.9, ncx-3, zoo-1, che-12, dgk-1, nhr-4, apa-2, lrk-1, lgl-1, jnk-1, bam-2,
ldb-1, egl-19, miz-1, mpz-1, mapk-15, zfp-1, unc-103, egl-10, ten-1, F46H5.4, C35E7.4, dip-2, vab-15, sup-37, unc-79, che-3, egl-30, acy-1, unc-31, ckk-1, dep-1, pqn-41, lrch-1, unc-36, daf-4,
max-1, K05F1.6, syg-2, T28D6.4, cest-19, fmil-1, fmi-1, lad-2, nrx-1, gei-8, nhl-3, rgs-6, unc-104, klc-2, F28E10.1, kpc-1, Y39G10AR.11, plc-1, coh-1, dlg-1, F47G4.4, M02E1.1, dgk-3, unc-33, F54E4.3,
rbf-1, unc-2, hst-3.2, gpa-7, slo-1, C29H12.6, F38B6.6, ptl-1, daf-5, syd-9, trp-2, sad-1, unc-41, F57A8.1, cfi-1, pac-1, plx-2, cpna-5, lin-17, ddr-2, rgs-1, let-526, marc-5, madd-2, cam-1
